Phenotype: Uterine prolapse
Species: Homo sapiens
Database: Human Phenotype Ontology gene annotations
Description: The presence of prolapse of the uterus.
Identifier: HP:0000139
Synonyms: Sagging uterus
Parent terms: is a Abnormal uterus morphology; is a Genital hernia

Genes with this phenotype in their diseases (8):
- COL1A1 (collagen type I alpha 1 chain): Classical Ehlers-Danlos syndrome (ORPHA:287, occasional)
- COL3A1 (collagen type III alpha 1 chain): autosomal dominant Ehlers-Danlos syndrome, vascular type (OMIM:130050); Vascular Ehlers-Danlos syndrome (ORPHA:286, occasional)
- COL5A1 (collagen type V alpha 1 chain): Classical Ehlers-Danlos syndrome (ORPHA:287, occasional)
- COL5A2 (collagen type V alpha 2 chain): Classical Ehlers-Danlos syndrome (ORPHA:287, occasional)
- ELN (elastin): cutis laxa, autosomal dominant 1 (OMIM:123700, 1/3)
- RPS6KA3 (ribosomal protein S6 kinase A3): Coffin-Lowry syndrome (OMIM:303600)
- SMAD3 (SMAD family member 3): Aneurysm-osteoarthritis syndrome (ORPHA:284984, frequent); aneurysm-osteoarthritis syndrome (OMIM:613795, 16/27)
- TNXB (tenascin XB): Classical-like Ehlers-Danlos syndrome type 1 (ORPHA:230839, occasional)
